positive regulation of podosome assembly
Homo sapiens, miEAA, miRPathDB GO Biological process mature

microRNAs (9):
- hsa-miR-133a-3p
- hsa-miR-133a-5p
- hsa-miR-133b
- hsa-miR-143-3p
- hsa-miR-200b-3p
- hsa-miR-200c-3p
- hsa-miR-203a-3p
- hsa-miR-31-5p
- hsa-miR-4489
